Organism: Mus musculus
Source: MSigDB 2026.2.Mm, Mammalian Phenotype Ontology

Members (10):
- Upk2 (uroplakin 2)
- Spp1 (secreted phosphoprotein 1)
- Slc4a11 (solute carrier family 4, sodium bicarbonate transporter-like, member 11)
- Adamts1 (ADAM metallopeptidase with thrombospondin type 1 motif 1)
- Slc12a3 (solute carrier family 12, member 3)
- Adcy6 (adenylate cyclase 6)
- Akr1b1 (aldo-keto reductase family 1 member B)
- Tgfb1 (transforming growth factor, beta 1)
- Stk39 (serine/threonine kinase 39)
- Clcn2 (chloride channel, voltage-sensitive 2)

Gene set: MP_DECREASED_URINE_CHLORIDE_ION_LEVEL
abnormally low amounts of chloride ion in the urine
Exact source: MP:0011460
